# Brachydactyly

Organism: Homo sapiens
Source: DisGeNET, all sources
Class: Congenital Abnormality

Score 0.3 or more (4):
GNAS, HDAC4, SMAD4, DYNLT2B

Score 0.1 to 0.3 (293):
PTHLH, ROR2, HOXD13, FBN1, BMPR1B, COL2A1, IHH, TRPS1, GDF5, PDE3A, CHSY1, PRMT7, ACAN, RUNX2, FGFR3, HOXA13, LMNA, PDE4D, PRKAR1A, PTCH1, PTH1R, TWIST1, NOG, B3GLCT, JAG1,
AHSG, AKT1, ALX3, RERE, ATP6V1B2, ATP7A, ATRX, BBS1, BBS4, BGN, BMP4, BRAF, CAMK2G, CHN1, COL10A1, COL11A1, COL11A2, COMP, CSNK2A1, NKX2-5, CTSK, DHCR7, SLC26A2, DVL1, DVL3,
EFNB1, MEGF8, ERF, EVC, EXT1, EXTL3, GPC4, FGD1, FGF9, FGFR1, FGFR2, FLII, FLNA, FLNB, KDSR, FZD2, GABRD, GATA4, GATA6, GDF1, GHR, GJA1, GJA5, GJB2, GJB3,
GLI3, GPX4, RBPJ, INPPL1, INSR, ITGB6, KCNJ2, KRAS, LBR, LIG4, LTBP2, LTBP3, MAF, MEFV, NEK1, NOTCH1, NOTCH2, NPR2, NRAS, PAH, PAX3, PCNT, PCYT1A, PDE6D, PDGFRB,
PGM3, PIK3CA, PIK3R1, PITX1, PPP1CB, PPP2R1A, PPP3CA, MAP2K1, PTEN, PTPN11, RAF1, RASA2, RB1, DPF2, REV3L, RIT1, RMRP, RPL10, RPS6KA3, RRAS, SDHB, SDHC, SDHD, SHOX, SKI,
SLC2A1, SMARCA2, SMARCD2, SOS1, SOS2, MAP3K7, TBX1, TBX15, TCF12, TGFBR2, TNNT3, TRIO, TULP1, WNT5A, ZIC1, KAT6A, SHOC2, ALX1, MKKS, LZTR1, KDM5C, SMC1A, ARID1A, OFD1, PPM1D,
KCNAB2, PTCH2, MBTPS1, PAPSS2, SMC3, TRIP11, LONP1, CRIPT, ECEL1, EIF2AK3, CHST3, MACROH2A1, SEMA3E, IFT140, KIAA0586, PTDSS1, KIAA0753, WASHC5, MAFB, MED12, HUWE1, CWC27, CITED2, SEC23B, DEAF1,
STAMBP, RAI1, SRCAP, PNPLA6, POP1, MRAS, CILK1, IQSEC2, SPART, POGZ, PLXND1, SLC35D1, SPECC1L, SIK3, ADNP, EXOSC2, ZFPM2, KAT6B, PIGN, NIPBL, POC1A, SIN3A, TCTN3, IFT172, AFF4,
CCDC22, DCPS, IFT81, ANKRD11, DONSON, SCAPER, CHST11, KCNK4, TBX22, MRPS16, IFT52, ZDHHC9, RLIM, TMEM216, POMP, NBAS, DYNC2LI1, SUFU, RAB23, INPP5K, WNT4, RIN2, MAGEL2, DLL4, LZTFL1,
DYM, NSUN2, BPNT2, IFT57, DYNC2I1, YY1AP1, SLC35C1, CHD7, IARS2, IFT122, HDAC8, KIF15, SLURP1, SNX14, TBC1D24, ARHGAP31, WDR35, IFT80, DOCK6, WDR19, NLRC4, TRPV4, FAM111A, PRDM16, NXN,
SIL1, PORCN, UPF3B, CPLANE1, FTO, CCDC28B, DYNC2H1, TTC21B, EHMT1, CSPP1, ADAMTS10, ARL6, COL25A1, DYNC2I2, TMEM67, BBIP1, PIGS, IFT43, C12orf57, NLRP3, ANTXR2, CANT1, GJB4, BBS5, EVC2,
NKX2-6, GATA5, A2ML1, CEP120, ESCO2, ARID2, ZDHHC24, TMEM256, EOGT, SH3PXD2B, FAM149B1, KIF7, MYMK, MIR17HG, BHLHA9, KLLN, RNU4ATAC, TMEM256-PLSCR3

Score below 0.1, mostly text-mined (28):
PTH, GHRH, TBCEL, ASAH1, COL1A2, CRYGD, ACSL3, FOXC1, GPC1, HLA-DRB1, BRD2, SOX3, SYK, FZD1, KCNB2, HNRNPR, PARK7, PADI4, RTTN, PRPF31, SACS, PHPT1, QRSL1, TBL1XR1, FRAS1,
ADAMTS12, ADAMTS17, BDA1B

UMLS: C0221357
